Gene set: potentiates
Species: Homo sapiens
Database: Harmonizome dataset Phosphosite Textmining Biological Term Annotations
Set type: biological term
Association: protein-biological term associations by occurrence of biological term in abstracts of publications describing phosphosite on protein
Measurement: association by text-mining

Genes (81):
ABCC1, ADAM17, ADCY6, AKT1, AKT2, BAD, BCL2L11, BIRC5, BTK, CABP4, CACNA1C, CAV1, CFL1, CHEK2, CREB1, CTCF, CTTN, EGFR, ESR1, FER, GAP43, GLI1, GNAQ, GRIK2, GRIN1,
GRIN2A, GRIN2B, GRK2, GRM1, GSK3B, H3C1, HCLS1, IER3, IRS1, ITGB4, JUN, KCNJ3, KCNMA1, KCNMB4, MAPK1, MAPK14, MAPK3, MAPK8, MAPT, NCF1, NCOA2, NFATC4, NOLC1, NOS3, NR3C1,
NTRK2, OPRD1, PDE3A, PFKFB1, PLK1, PML, PPP1R12A, PPP1R14A, PRKD1, PTK2B, RAF1, RELA, RET, RFC1, RPS6KA3, RUNX1, SHC3, SLC12A5, SNAI1, SNAPIN, SRC, STAMBP, STAR, STAT1, STXBP1,
TFRC, TGFBR3, TP53, TRIM28, TRPV1, VAV1
